developmental and epileptic encephalopathy 9
Rattus norvegicus, Alliance of Genome Resources disease annotations

A developmental and epileptic encephalopathy characterized by seizure onset in infancy and mild to severe intellectual impairment in females that has material basis in heterozygous mutation in the gene encoding protocadherin-19 (PCDH19) on chromosome Xq22.

Identifier: DOID:0060848
Synonyms: convulsive disorder and mental retardation; DEE9; early infantile epileptic encephalopathy 9; early infantile female-limited epilecptic encephalopathy; EFMR; EIEE9
Parent terms: is a X-linked dominant disease; is a developmental and epileptic encephalopathy; is a intellectual disability
Evidence codes: IEA electronic annotation

Associated genes (1):
- Pcdh19 (protocadherin 19): implicated via orthology, IEA based on PCDH19 (Hsa)
